# double-strand break repair involved in meiotic recombination

Organism: Candida parapsilosis CDC317
Source: Gene Ontology annotations
Aspect: biological process
Evidence codes: IEA electronic annotation

The repair of double-strand breaks in DNA via homologous and nonhomologous mechanisms to reform a continuous DNA helix that contributes to reciprocal meiotic recombination.

Genes annotated directly (3):
- MRE11 (MRX complex nuclease subunit): acts upstream of or within, IEA
- RAD50 (MRX complex DNA-binding subunit): acts upstream of or within, IEA
- RAD51 (recombinase): acts upstream of or within, IEA

Identifier: GO:1990918
Parent terms: is a double-strand break repair; is a meiotic cell cycle process; part of reciprocal meiotic recombination
